# Pericarditis, Constrictive

Organism: Homo sapiens
Source: Harmonizome dataset DisGeNET Gene-Disease Associations
Set type: disease
Association: gene-disease associations curated from genetic association studies
Measurement: genetic association by data aggregation from genome-wide association and other genetic association studies

Genes (7):
- ABCC2 (ATP binding cassette subfamily C member 2)
- SMUG1 (single-strand-selective monofunctional uracil-DNA glycosylase 1)
- WBP2NL (WBP2 N-terminal like)
- PRG4 (proteoglycan 4)
- TNNI3 (troponin I3, cardiac type)
- MEFV (MEFV innate immunity regulator, pyrin)
- CNBP (CCHC-type zinc finger nucleic acid binding protein)

Link: https://www.disgenet.org/browser/0/1/0/C0031048
